nutrient uptake: increased rate (biotin)
Saccharomyces cerevisiae S288C, Saccharomyces Genome Database phenotype annotations

Parent terms: is a nutrient uptake: increased rate

Genes whose perturbation gives this phenotype (1):
- VHT1 (Vht1p): overexpression, classical genetics, biotin transport rates are increased and independent of extracellular biotin concentration PMID:10373489
